Organism: Candida tropicalis MYA-3404
Source: Gene Ontology annotations
Aspect: molecular function
Evidence codes: IEA electronic annotation

Genes annotated directly (2):
- CTRG_01426 (ubiquitin-specific protease): enables, IEA
- YUH2 (Yuh2p): enables, IEA

GO term: omega peptidase activity
Catalysis of the cleavage of non-standard peptide bonds releasing substituted amino acids such as pyroglutamate or cleave isopeptide bonds, such as many deubiquitinating enzymes.
Identifier: GO:0008242
Parent terms: is a peptidase activity
